Organism: Homo sapiens
Source: Gene Ontology annotations
Aspect: biological process
Evidence codes: IBA biological aspect of ancestor; IDA direct assay; IEA electronic annotation

Genes annotated directly (2):
- IL12B (interleukin 12B): involved in, IEA
- CD244 (CD244 molecule): involved in, IDA PMID:11714776; IBA

Genes annotated directly: involved in, IBA (15):
IFNA10, IFNA14, IFNA16, IFNA17, IFNA2, IFNA21, IFNA4, IFNA5, IFNA6, IFNA7, IFNA8, IFNB1, IFNE, IFNK, IFNW1

Further genes annotated to more specific terms (5):
FCGR3A NKG7 CORO1A VAMP7 KLRF2

GO term: natural killer cell activation involved in immune response
The change in morphology and behavior of a natural killer cell resulting from exposure a cytokine, chemokine, cellular ligand, or soluble factor, leading to the initiation or perpetuation of an immune response.
Identifier: GO:0002323
Parent terms: is a lymphocyte activation involved in immune response; is a natural killer cell activation; part of innate immune response
Child terms with annotated genes: natural killer cell degranulation (5)
